Organism: Homo sapiens
Source: Enrichr library Reactome 2022
Set type: genes taking part in a curated pathway
Resource: https://reactome.org/download-data

Genes (327):
ADRA2C, PRLH, HCAR1, CCKBR, TAAR9, C5, MC2R, CXCL12, SSTR1, RXFP4, CCR2, NPBWR1, KNG1, NPB, CXCL1, CCL5, GPR68, PLPPR5, CXCR4, CCL2, ACKR2, MCHR2, APP, LHB, QRFP,
PTGER3, PCDHA4, P2RY1, XCL2, ACKR4, PROK1, POMC, PLPPR4, ADRA1A, TACR2, CXCL5, MRLN, TAC3, EDNRA, TAAR1, TACR3, F2RL2, P2RY2, GNRHR, ACKR3, HTR1D, HRH4, GPR18, NMBR, DRD3,
HEBP1, PF4, F2RL1, MC3R, HCAR2, GPR55, SAA2, HTR1E, CXCL6, CXCL11, PPBP, LTB4R, AGTR2, INSL3, TAC1, AVPR1B, ADRA1B, FPR1, GPR4, PTGDR, CCL11, OXTR, RHO, GPR65, CCR6,
DRD1, CXCL3, CX3CL1, UCMA, OPRK1, PRLHR, CHRM1, UTS2R, CCL7, MC4R, RIPK2, CCL3, SFTPA2, CCR3, PTGER2, GALR1, NMUR2, CXCL2, PROKR1, KISS1, XK, NLRP3, CX3CR1, OPN1LW, LPAR6,
CXCL8, TAAR8, NPY1R, F2R, SSTR3, CCL3L1, HTR1A, CCR7, CXCR1, PROKR2, INSL5, LPAR3, GPR37, NPY5R, UTS2, CCR8, OXGR1, OPRL1, CCL20, HCAR3, PENK, ECE1, NPS, TTF2, P2RY6,
PYY, KEL, EEF1AKMT4-ECE2, GALR3, CCL27, CXCL13, CCL25, LPAR1, DHX34, NMU, AVPR2, NMS, CXCR6, GNRH2, KISS1R, MTNR1A, CCKAR, PLPPR1, OPN3, SSTR5, C3AR1, FFAR1, HTR7, LPAR2, C5AR1,
DRD4, CCR5, CCL16, AVPR1A, CCL19, HCRT, TRH, GHSR, TSHR, HCRTR1, PPAN-P2RY11, CHRM4, FPR2, CHRM3, P2RY4, HTR2A, C3, PLPPR3, AGTR1, OPN1MW3, NPFFR2, FFAR4, CCRL2, OPRD1, TAAR5,
NPBWR2, AGXT, PROK2, TBXA2R, S1PR5, OPN5, HTR1B, GALR2, ADORA2A, BDKRB2, C5AR2, CXCR3, HTR4, SST, CCL17, CCL1, BRS3, GPBAR1, SUCNR1, RXFP1, CMKLR1, TRHR, RRH, CCL21, S1PR2,
TAAR6, GHRL, HTR2C, GPR143, TSHB, S1PR4, OXER1, GPR31, EDNRB, NPY, FFAR2, ADRB2, RLN3, ADRA2A, OPN1SW, P2RY13, GRPR, HTR1F, PDYN, NPFFR1, HRH2, PCDHA6, GPNMB, GPER1, GPR183,
NPSR1, ADORA2B, CHRM5, NMUR1, CXCL16, HTR5A, MLNR, CCL22, MC1R, ADORA1, GPR35, LPAR4, PTAFR, PNOC, PTGDR2, PPY, TACR1, ANXA1, NPW, EDN3, LTB4R2, ADRB3, CHGA, ADORA3, NPY2R,
P2RY14, BDKRB1, XCR1, GPHA2, OXT, GAL, DRD5, DRD2, ADRB1, APLN, OPRM1, NTS, CYSLTR1, GPR39, SSTR2, CD200R1, SSTR4, PTGFR, PLPPR2, MTNR1B, CXCR5, CYSLTR2, GPR17, CXCL9, OPN4,
CXCL10, ACKR1, LPAR5, APLNR, P2RY10, P2RY12, GPR37L1, CORT, HRH3, PTGIR, FSHB, RGR, NPFF, CCL4, XCL1, S1PR1, PTGER4, NTSR1, RLN2, GNRH1, FFAR3, CCL23, QRFPR, RXFP2, ADRA2B,
HTR6, UTS2B, MCHR1, CCR1, S1PR3, F2RL3, PMCH, CCL28, RXFP3, FPR3, EDN1, FSHR, EDN2, CCR9, NPY4R2, CXCR2, NLN, CHRM2, NTSR2, GPHB5, PTGER1, ADRA1D, CCL13, GPR132, MC5R,
LHCGR, CNOT6

Gene list: Class A/1 (Rhodopsin-like Receptors) R-HSA-373076
